Oryza ridleyi: curated Gene Ontology annotations
Source: UniProt-GOA
Evidence codes: ISS sequence or structural similarity

plastid (cellular component, GO:0009536)
- matK (Maturase): located in, ISS PMID:10588717
